Relations of Homo sapiens FOXP4 in MSigDB transcription factor motif sets, through Pathway Commons

FOXP4 has its expression controlled by GCM1; LEF1; MYOD1; NHLH1; NR3C1; SP1; SP3; SREBF1; TCF3.